Organism: Homo sapiens
Source: Enrichr library PheWeb 2019
Set type: genes mapped to variants associated with a trait
Resource: http://pheweb.sph.umich.edu/

Genes (19):
- AKIRIN2 (akirin 2)
- ATL2 (atlastin GTPase 2)
- ATOSB (atos homolog B)
- ATPSCKMT (ATP synthase c subunit lysine N-methyltransferase)
- GATA3 (GATA binding protein 3)
- GFRA2 (GDNF family receptor alpha 2)
- GINS2 (GINS complex subunit 2)
- GPC5 (glypican 5)
- GSE1 (Gse1 coiled-coil protein)
- LINC02911 (long independently transcribed non-coding RNA 2911)
- NPVF (neuropeptide VF precursor)
- PAH (phenylalanine hydroxylase)
- PTPRM (protein tyrosine phosphatase receptor type M)
- SNX18 (sorting nexin 18)
- SOX9 (SRY-box transcription factor 9)
- SPRR2G (small proline rich protein 2G)
- ZCCHC4 (zinc finger CCHC-type containing 4)
- ZNF385D (zinc finger protein 385D)
- ZNF675 (zinc finger protein 675)

Gene set: Congestive heart failure (CHF) NOS
